Nevus, Keratinocytic, Nonepidermolytic
Homo sapiens, DisGeNET, curated associations

UMLS: C4011754
Class: Neoplastic Process

Associated genes (4):
- FGFR3 (fibroblast growth factor receptor 3): score 0.30; CTD; 0 papers
- HRAS (HRas proto-oncogene, GTPase): score 0.30; CTD; 0 papers
- NRAS (NRAS proto-oncogene, GTPase): score 0.30; CTD; 0 papers
- PIK3CA (phosphatidylinositol-4,5-bisphosphate 3-kinase catalytic subunit alpha): score 0.30; CTD; 0 papers
